Organism: Mus musculus (genes given as human orthologs)
Source: Harmonizome dataset MPO Gene-Phenotype Associations
Set type: phenotype
Association: gene-phenotype associations from phenotyping studies of knockout mice
Measurement: association by various assays depending on phenotype

Genes (8):
CYP19A1 DDO ESR1 ETV4 GRN KISS1R LHCGR NOS3

Gene list: abnormal ejaculation
Abnormality in the process of ejection of semen (usually carrying sperm) from the male reproductive tract. (Human Phenotype Ontology, HP_0012875)
Link: http://www.informatics.jax.org/searches/Phat.cgi?id=MP:0001378
